# PTB domain binding

Organism: Gallus gallus
Source: Gene Ontology annotations
Aspect: molecular function
Evidence codes: IEA electronic annotation

Binding to a phosphotyrosine-binding (PTB) Binding to a phosphotyrosine-bindin domain.

Genes annotated directly (2):
- APP (amyloid beta precursor protein): enables, IEA
- INSR (insulin receptor): enables, IEA

Identifier: GO:0051425
Synonyms: phosphotyrosine-interacting domain binding
Parent terms: is a protein domain specific binding
